Transcription factor: ZNF234 (zinc finger protein 234)
Species: Homo sapiens
Database: ChEA3 tissue library, cervix
Content: genes co-expressed with the factor in samples of this tissue

Co-expressed genes (300):
LIN28A, ZNF419, EYS, INPP5B, RNF115, ZNF557, ZNF493, GOLGA6L22, AGO3, TMEM192, CEP43, ZNF37BP, SCLY, PKD1L2, TOGARAM2, BBIP1, ZNF774, RP11-454F8.2, ZNF431, ZNF226, METTL21A, ZBTB25, SLC6A20, AP4S1, MTRFR,
RP11-307A17.2, CDKL5, GALR1, DAPK2, MRPS17P1, ALG11, ZNF714, GPR82, ADH4, SAG, ZNF26, PCBD2, WDR31, ZNF407, TSPAN10, RP11-288H12.3, SLC35E3, ZNF791, ATCAY, ZNF568, ATP6V0A2, ZNF382, ZNF283, GVQW1, A1BG,
HELB, PHC3, ZNF506, SULT1C2, AC063976.7, ZNF490, TMEM68, DRC8, SEC14L6, N4BP2L2, THAP6, MAPKAPK5, MED28, HLA-DQA1, ZNF554, CLN5, ANGPT2, PIK3C3, SCUBE3, RPS6KA5, PDE6A, SPATA31C1, BPTF, MAK, ZNF200,
EFCAB3, RUFY2, SPATA6L, MAB21L3, CYB5R4, RP11-551L14.4, MCF2L2, LINC02210, RPAIN, ZBTB8A, TMEM213, SLC25A16, INTS6, ADAMTSL3, RP5-1198O20.5, PTGR2, EFCAB5, PLCE1, HINFP, PLIN5, SANBR, AVIL, CARF, KIAA1328, DDX50P1,
ZNF891, PIAS2, ZNF667, CHRNA7, KAT7, SERF1A, PPIP5K2, RESF1, TNRC6B, TRAPPC2, ADGRD2, ZNF850, RC3H1, BMPR1A, VTI1A, RP11-358L22.2, SFXN2, ACVR2B, HYKK, OSBPL6, TVP23C, TSPAN31, PGM5P2, CCDC125, TRIM13,
ARHGEF9, RP11-44D5.1, CAPS, CFLAR, NOL9, VPS26C, CASP8, ZNF397, KLRD1, DRAXIN, NME6, USP32P1, CFAP69, RP11-111M22.2, CLK4, ZFAND4, GFOD2, ZNF674, KIN, VPS53, ZKSCAN3, CERS5, GPR18, POU5F2, FAM227A,
TMEM116, RSKR, NOPCHAP1, NABP1, ZNF445, TBC1D32, GPALPP1, NAPB, NPY6RP, C3orf62, CYB5R5, ARID2, PARP15, SULT1B1, DISP2, KIF6, FFAR4, ZNF814, SOD2, FERRY3, ANKRD36BP2, HSD17B2, RP11-484L7.2, DELEC1, SAT1,
RPAP2, ZNF562, MEIOC, CEP162, DNAH7, C6orf163, FRK, ZNF766, CCDC158, ZC3H8, PCDHA4, ZSCAN30, NUDT6, ASTN2, PXMP4, GK5, YAF2, LRRC74B, CNKSR3, MYO15A, ZNF587B, TYW5, LDHAL6CP, CYP3A5, ACBD7,
ORC4, PLEKHA5, ZBTB8B, RPGRIP1L, HDIP1, MYLK3, SMAD2, FAM228B, SLC30A4, CTC-479C5.12, RGPD5, FBXL20, TBC1D8B, SLC4A5, ORC6, RNF125, EXOC6, CALCOCO2, RPP14, SHISA9, DNASE1, GOSR1, CCDC40, CCDC30, FGD4,
NDUFV3, BLOC1S6, CYSLTR1, SLC14A1, EML6, RPL3P6, MPLKIP, HNRNPA1P54, RP11-849H4.2, PEX26, MIPOL1, SPDYE16, FBXO38, STX3, RP11-583F2.1, ODF2L, BTBD19, ZNF430, ARL17B, TPM3P9, FAM241A, METTL8, VN1R1, IVNS1ABP, ZNG1C,
SLC16A4, CFAP221, RAD51C, ZNF713, ZNF264, PINLYP, UNC13C, AACS, AL023806.1, PPP5D1P, SLC2A5, ZNG1A, LIPG, ATXN3, USP8, XPNPEP3, INTU, PLXDC1, CLLU1, USHBP1, ZRANB3, C2CD3, ZNF252P, TMEM266, KIR3DX1,
ALDH2, STAR, RGPD6, OLA1P3, ARHGAP26, XRRA1, B3GALNT2, LSM8, SLC60A2, DNAJC24, RPL6P8, ZNF556, CHST12, NMNAT1, PSMG4, FTO, KPNA5, ACADSB, ATP9B, MMS22L, LRRTM2, LRRC57, MPV17L, ARSG, MBTD1
